Organism: Homo sapiens
Source: Enrichr library GTEx Tissues V8 2023
Set type: genes expressed above or below average in a tissue or tissue sample
Resource: https://gtexportal.org/home/

Up-regulated or higher (100):
- ABCC4 (ATP binding cassette subfamily C member 4 (PEL blood group))
- ACER2 (alkaline ceramidase 2)
- ADAM33 (ADAM metallopeptidase domain 33)
- ADGRD1 (adhesion G protein-coupled receptor D1)
- ATF4 (activating transcription factor 4)
- BAG2 (BAG cochaperone 2)
- BAMBI (BMP and activin membrane bound inhibitor)
- BDKRB2 (bradykinin receptor B2)
- BMP4 (bone morphogenetic protein 4)
- BMP5 (bone morphogenetic protein 5)
- BTBD16 (BTB domain containing 16)
- CCL7 (C-C motif chemokine ligand 7)
- CLEC3A (C-type lectin domain family 3 member A)
- CLMB (calcimembrin)
- COL16A1 (collagen type XVI alpha 1 chain)
- CTU1 (cytosolic thiouridylase subunit 1)
- CYGB (cytoglobin)
- DCP1B (decapping mRNA 1B)
- DHRS2 (dehydrogenase/reductase 2)
- DHX35 (DEAH-box helicase 35)
- DNAJC1 (DnaJ heat shock protein family (Hsp40) member C1)
- EDAR (ectodysplasin A receptor)
- FBLN1 (fibulin 1)
- FBXL22 (F-box and leucine rich repeat protein 22)
- FOXF1 (forkhead box F1)
- GATA5 (GATA binding protein 5)
- GLP2R (glucagon like peptide 2 receptor)
- GSTM1 (glutathione S-transferase mu 1)
- HOXA1 (homeobox A1)
- HOXA13 (homeobox A13)
- HS1BP3 (HCLS1 binding protein 3)
- HSD17B2 (hydroxysteroid 17-beta dehydrogenase 2)
- IL2 (interleukin 2)
- LAT (linker for activation of T cells)
- LSM11 (LSM11, U7 small nuclear RNA associated)
- MATN2 (matrilin 2)
- MICAL1 (microtubule associated monooxygenase, calponin and LIM domain containing 1)
- MS4A2 (membrane spanning 4-domains A2)
- MSX2 (msh homeobox 2)
- NME4 (NME/NM23 nucleoside diphosphate kinase 4)
- NR2C2AP (nuclear receptor 2C2 associated protein)
- OR10H1 (olfactory receptor family 10 subfamily H member 1)
- OR13A1 (olfactory receptor family 13 subfamily A member 1)
- OR13C4 (olfactory receptor family 13 subfamily C member 4)
- OR1L1 (olfactory receptor family 1 subfamily L member 1)
- OR4X1 (olfactory receptor family 4 subfamily X member 1)
- OR5M11 (olfactory receptor family 5 subfamily M member 11)
- OSBPL10 (oxysterol binding protein like 10)
- P2RX1 (purinergic receptor P2X 1)
- P4HA3 (prolyl 4-hydroxylase subunit alpha 3)
- PADI3 (peptidyl arginine deiminase 3)
- PDCL3 (phosducin like 3)
- PDPN (podoplanin)
- PEX14 (peroxisomal biogenesis factor 14)
- PGM5 (phosphoglucomutase 5)
- PI16 (peptidase inhibitor 16)
- PITX2 (paired like homeodomain 2)
- PKIG (cAMP-dependent protein kinase inhibitor gamma)
- PLA2G4A (phospholipase A2 group IVA)
- PLAT (plasminogen activator, tissue type)
- POU5F1 (POU class 5 homeobox 1)
- POU6F2 (POU class 6 homeobox 2)
- PRDM6 (PR/SET domain 6)
- PTGS1 (prostaglandin-endoperoxide synthase 1)
- PYGB (glycogen phosphorylase B)
- RRP8 (ribosomal RNA processing 8)
- S100P (S100 calcium binding protein P)
- SAMD11 (sterile alpha motif domain containing 11)
- SEMA3E (semaphorin 3E)
- SERPINE2 (serpin family E member 2)
- SHROOM1 (shroom family member 1)
- SLC14A1 (solute carrier family 14 member 1 (Kidd blood group))
- SLC2A8 (solute carrier family 2 member 8)
- SLC2A9 (solute carrier family 2 member 9)
- SLITRK6 (SLIT and NTRK like family member 6)
- SNX31 (sorting nexin 31)
- SPON1 (spondin 1)
- STON1-GTF2A1L (STON1-GTF2A1L readthrough)
- SYT8 (synaptotagmin 8)
- TACR3 (tachykinin receptor 3)
- THAP8 (THAP domain containing 8)
- TIMP1 (TIMP metallopeptidase inhibitor 1)
- TPST1 (tyrosylprotein sulfotransferase 1)
- TRIM47 (tripartite motif containing 47)
- TRMT61A (tRNA methyltransferase 61A)
- TRPA1 (transient receptor potential cation channel subfamily A member 1)
- TSLP (thymic stromal lymphopoietin)
- UGT1A6 (UDP glucuronosyltransferase family 1 member A6)
- UPK1A (uroplakin 1A)
- UPK1B (uroplakin 1B)
- UPK2 (uroplakin 2)
- UPK3A (uroplakin 3A)
- USP17L8 (ubiquitin specific peptidase 17 like family member 8)
- VGLL1 (vestigial like family member 1)
- VPS72 (vacuolar protein sorting 72 homolog)
- WFDC1 (WAP four-disulfide core domain 1)
- WFDC10B (WAP four-disulfide core domain 10B)
- WFDC13 (WAP four-disulfide core domain 13)
- ZNF552 (zinc finger protein 552)
- ZNF888 (zinc finger protein 888)

Gene list: Bladder Male 50-59
